positive regulation of protein sumoylation
Homo sapiens, miEAA, miRPathDB GO Biological process mature

microRNAs (1):
hsa-miR-324-5p
